Gene set: PMC9900094-FEB4-13-307-s004.docx-8-Gene Up N 28
Species: Homo sapiens
Database: Enrichr library Rummagene signatures
Study: PMC9900094
Set type: gene sets mined from supplementary tables of open-access papers
Resource: https://rummagene.com/

Labelled up (26):
CCL5, COL1A1, COL1A2, COL3A1, COL5A1, COL6A2, CSTA, CTHRC1, CXCL10, F13A1, IBSP, IL6, LIF, LOX, LUM, MMP9, PCOLCE, POSTN, S100A4, S100A8, S100A9, SERPINE1, SRPX2, TGFBI, THBS1,
TIMP1
